# revesz syndrome

Organism: Homo sapiens
Source: Harmonizome dataset OMIM Gene-Disease Associations
Set type: phenotype
Association: gene-phenotype associations by literature evidence for phenotype-causing gene mutations
Measurement: association by literature curation

Revesz syndrome is a rare severe phenotypic variant of dyskeratosis congenita (DC; see this term) with an onset in early childhood, characterized by features of DC (e.g. skin hyper/hypopigmentation, nail dystrophy, oral leukoplakia, high risk of bone marrow failure (BMF) and cancer, developmental delay sparse and fine hair) in conjunction with bilateral exudative retinopathy, and intracranial calcifications. (Orphanet Rare Disease Ontology, Orphanet_3088)

Genes (1):
TINF2

Link: http://www.omim.org/entry/268130
